Microglia-like cell, Meninge
Mus musculus, CellMarker 2.0

Papers: Single-cell atlas reveals meningeal leukocyte heterogeneity in the developing mouse brain. Genes & development 2021 (PMID 34301765)
Tissue: Meninge
Condition: normal

Marker genes (10):
- Serpine2 (serine (or cysteine) peptidase inhibitor, clade E, member 2): experiment (PMID 34301765)
- Cd81 (CD81 antigen): experiment (PMID 34301765)
- Ollml3: experiment (PMID 34301765)
- Spp1 (secreted phosphoprotein 1): experiment (PMID 34301765)
- Sparc (secreted acidic cysteine rich glycoprotein): experiment (PMID 34301765)
- Crybb1 (crystallin, beta B1): experiment (PMID 34301765)
- P2ry12 (purinergic receptor P2Y, G-protein coupled 12): experiment (PMID 34301765)
- Hexb (hexosaminidase B): experiment (PMID 34301765)
- Cd9 (CD9 antigen): experiment (PMID 34301765)
- Sigiech: experiment (PMID 34301765)
